Organism: Homo sapiens
Source: Human Reference Atlas ASCT+B tables
Organ: small intestine

Protein markers (2):
CD34, KIT

Cell type: Interstitial cells of Cajal, small intestine
Located in: muscularis externa; circular/longitudinal muscle
